# Set3 complex

Organism: Gallus gallus
Source: Gene Ontology annotations
Aspect: cellular component
Evidence codes: IBA biological aspect of ancestor

A histone deacetylase complex that is involved in transcriptional regulation. In S. cerevisiae, this complex consists of Set3p, Snt1p, Hos4p, Sif2p, Cpr1p, Hos2p, and Hst1p.

Genes annotated directly (2):
- SETD5 (SET domain containing 5): part of, IBA
- KMT2E (lysine methyltransferase 2E): part of, IBA

Identifier: GO:0034967
Synonyms: HDAC3 complex; SET3C
Parent terms: is a histone deacetylase complex; part of nuclear chromosome; part of chromatin
